Gene list: hsa-miR-181b
Species: Homo sapiens
Database: Harmonizome dataset TargetScan Predicted Nonconserved microRNA Targets
Link: http://www.targetscan.org/cgi-bin/targetscan/vert_70/targetscan.cgi?mirg=hsa-miR-181b
Set type: microRNA
Association: target gene-microRNA associations predicted using nonconserved miRNA seed sequences
Measurement: association by computational motif search

Genes (436):
LEFTY2, LCTL, HDIP1, MUC7, ZNF140, GANC, THOC7, ANKUB1, HRH1, TNK1, TREML4, GPRIN3, ZNF844, ETFBKMT, ZNF439, PARP11, POMC, ZSCAN23, OGFRL1, DYNC2H1, DARS1, RFC1, BBS7, RAB3GAP1, ADAM28,
AHCTF1, SLC38A11, CPOX, PSRC1, TMEM87B, TAF1A, TPRX1, NR3C1, KIAA0825, PRPF18, PEX13, TMEM45A, IL25, ZNF559, HYAL4, SSB, PRLR, HEATR3, ZNF14, AKT3, ATF1, NSUN7, DCLK3, CDKN3, UBE2D1,
TMEM242, PCDHA1, ZNF823, AK9, KLLN, SYT16, OOSP2, DHX29, MORC3, PPP5D1P, ARHGEF38, EMB, SS18L2, TIA1, NELFA, DDX60L, ZNF479, KCTD3, SPTLC1, MICU3, ZNF781, TET2, DIRAS3, ITGA2, ZNF266,
NUDT19, G2E3, SLC3A1, CHMP2B, SPP1, ACSM2B, IFNA4, ARL5B, CDCA4, IFNA17, GPR83, OR51E2, HAO1, DCN, KHDC1, CD1E, SLC22A15, RBIS, SVIP, RIOX2, CFAP300, PTPN22, ASPH, MRPS35, ZNF382,
DGKH, PRR27, SULT1C2, HLTF, SRI, ZNF326, OXGR1, EYS, IFT57, ZNF83, CTNNA1, VBP1, RAB3IP, ZNF563, GTF2H2, NLRP8, NDUFAF4, AASDHPPT, TAF5L, MELK, PLET1, CEP120, PURG, STARD4, EXOC5,
ZNF217, TECRL, TNFSF4, LPCAT2, ZSWIM2, ZNF229, TMEM14A, MS4A1, FHAD1, H2AZ2, TMEM87A, TGFBRAP1, BAG2, ZNF700, ZFP91, SAMD12, FKBP1A, TNFSF11, LIG4, BOLL, BANK1, ACYP1, MDH1B, COXFA4L3, SAMD9L,
YPEL1, DDX3Y, ZNF441, SLC22A3, PET117, BBIP1, ZNF850, C11orf87, ZNF181, ZNF780B, HSD3B1, ARAP2, C1orf50, VCY1B, PSMC2, PNRC2, ZNF594, BCHE, ZNF124, EFS, VCY, ZFAND4, FAS, GSTCD, PAK6-AS1,
CD48, FPR3, AGT, DPPA3, ANKEF1, AIRIM, NOTCH4, CCDC25, RNF115, DISC1, BCLAF3, VPS13A, SYNE1, IFT81, CDKN2AIP, PRH2, KMO, ZNF626, DNAH8, MRPL13, WASHC5, SLC5A9, CALCRL, PSG11, ZNF510,
TSPAN8, VCAM1, CCDC144NL, NANP, MATN3, RUFY2, LAMA1, RPAP2, SLC25A32, PER3, MAGEA4, DNAJB14, TMEM131, TTF1, IPO7, PPP1R3C, XPNPEP3, PHF20L1, ZNF283, ZNF277, KRABD4, CREB3, BMP2K, ZNF799, OCIAD1,
ZMYM1, ASAH2, ZNF443, ZNF44, SPATS2L, PSG9, FBXO5, OSBPL2, CFAP161, TGFBI, TNFAIP6, GTSE1, PSG5, CAPRIN1, IL2, DDX52, TADA1, TCERG1, C19orf12, ZBTB2, GTF2H2C, SLC5A8, THUMPD3, TOM1L1, MRPS16,
PROM2, TMEM26, IL22RA2, CEP41, DMGDH, CCDC88C, LTV1, TMEM123, INPP4B, COQ2, IL1RAP, TAS2R20, CFAP47, PSG3, FRMD7, VCX2, MYH15, SH2D4A, MTMR1, GJB6, CYB561D1, PPP2R5C, CLEC3A, SEMA3C, MFSD8,
VCX, VCX3A, GOLGA6L10, CARF, MTARC2, STEAP4, MAP2K4, INPP4A, RASSF6, VCX3B, RGPD1, NEK2, COIL, DPY19L1, PABPC5, LAMP2, MTAP, SLC4A8, ZNF780A, LAS1L, CETN3, SUCLG2, AKAP4, BRAP, SPOCK1,
GPATCH11, GOLGA8B, PLG, DLGAP1, GOLGA8A, C12orf56, SCOC, GOLGA6L9, TMEM33, EREG, PCNX4, B3GALT1, MIA2, MTX2, PLSCR5, ONECUT2, ABHD13, PSPC1, PCID2, ZNF677, WDR33, CCDC14, CDS1, CADPS2, AFG1L,
WDR36, ITPR2, ZNF575, ST6GALNAC3, CLDN10, CLVS1, AASS, CLDN8, PUDP, PLXNC1, MED20, PDE5A, GP5, CNTNAP4, PLA2G4A, ZNF454, SLC35G2, HSF2, CNOT4, RFC3, EXOC2, KRTAP4-5, GALNT3, SORD, ALG10,
PGPEP1L, FRMD8, SELENOT, DCLK1, REPS2, SNX5, GTPBP3, STX7, PF4V1, SEC16B, NTS, PTPDC1, ZNF440, ZNF268, ABCA13, PCNP, LRRFIP1, TMEM18, USO1, ZNF674, GIMAP1, TRPC6, CD46, FAM3B, HK2,
TSPYL4, ACMSD, IRF8, TP63, CNTNAP3, MLLT10, FUCA1, CYP11B1, KDELR3, SMIM18, ACP1, CCAR1, SMLR1, FAM47B, IMPG1, ERMAP, WIF1, ACAD8, IFT74, POLR1F, LEPR, NRAS, OSBPL3, TMPRSS11BNL, PAXBP1,
CAMK2D, CCT8L2, PRRG4, MTUS1, DSE, LANCL2, TBC1D32, SYNRG, OTUD1, CALHM4, PRR20C, CD302, DHRS9, NEMP1, C5orf47, PRR20B, PRSS16, TUBAL3, CSF2RB, TRDMT1, ASTN1, PAM, LY75-CD302, PCGF3, GLDN,
TFRC, RRP15, HOXD3, ZXDC, PRR20A, PLD1, NCR2, PRR20E, PRR20D, TAP2, PDZD11
